Organism: Mus musculus
Source: miEAA, miRWalk GO mature

microRNAs (11):
mmu-miR-15a-5p mmu-miR-26a-5p mmu-miR-30e-5p mmu-miR-181a-5p mmu-miR-541-5p mmu-miR-34b-5p mmu-miR-136-5p mmu-miR-122-5p mmu-miR-340-5p mmu-miR-149-5p mmu-miR-9-5p

microRNA set: GO0010842 retina layer formation
